# platelet-type bleeding disorder 16

Organism: Rattus norvegicus
Source: Alliance of Genome Resources disease annotations
Evidence codes: IEA electronic annotation

A blood platelet disease characterized by autosomal dominant inheritance with macrothrombocytopenia, platelet anisocytosis, prolonged bleeding time but only mildly increased bleeding tendency that has material basis in heterozygous mutation in the ITGA2B gene on chromosome 17q21.31 or the ITGB3 gene on chromosome 17q21.32.

Associated genes (2):
- Itga2b (integrin subunit alpha 2b): implicated via orthology, IEA based on ITGA2B (Hsa), Itga2b (Mmu) | marker via orthology, IEA based on ITGA2B (Hsa)
- Itgb3 (integrin subunit beta 3): implicated via orthology, IEA based on ITGB3 (Hsa), Itgb3 (Mmu) | marker via orthology, IEA based on ITGB3 (Hsa)

Identifier: DOID:0060691
Synonyms: autosomal dominant Glanzmann thrombasthenia; autosomal dominant thrombasthenia of Glanzmann and Naegeli; BDPLT16; Glanzmann thrombasthenia-like with macrothromocytopenia 1
Parent terms: is a autosomal dominant disease; is a blood platelet disease
